# lymphangiogenesis

Organism: Gallus gallus
Source: Gene Ontology annotations
Aspect: biological process
Evidence codes: IEA electronic annotation; IEP expression pattern

Lymph vessel formation when new vessels emerge from the proliferation of pre-existing vessels.

Genes annotated directly (1):
- PROX1 (prospero homeobox 1): involved in, IEP PMID:15232737; IEA

Genes annotated directly: involved in, IEA (5):
- A0A8V0XX09
- BMPR2 (bone morphogenetic protein receptor type 2)
- CCBE1 (collagen and calcium binding EGF domains 1)
- FLT4 (fms related tyrosine kinase 4)
- PTPN14 (protein tyrosine phosphatase non-receptor type 14)

Further genes annotated to more specific terms (1):
- TIE1 (tyrosine kinase with immunoglobulin like and EGF like domains 1)

Identifier: GO:0001946
Synonyms: lymph vessel formation
Parent terms: is a anatomical structure morphogenesis; is a anatomical structure formation involved in morphogenesis; part of lymph vessel morphogenesis
Child terms with annotated genes: branching involved in lymph vessel morphogenesis (1)
